mRNA destabilization
Danio rerio, Gene Ontology annotations

Any process that decreases the stability of an mRNA molecule, making it more vulnerable to degradative processes. Messenger RNA is the intermediate molecule between DNA and protein. It includes UTR and coding sequences. It does not contain introns.

Identifier: GO:0061157
Parent terms: is a negative regulation of gene expression; is a regulation of mRNA stability; is a RNA destabilization; is a positive regulation of mRNA catabolic process
Child terms with annotated genes: nuclear-transcribed mRNA catabolic process, deadenylation-dependent decay (25); miRNA-mediated gene silencing by mRNA destabilization (6); 3'-UTR-mediated mRNA destabilization (9); polyuridylation-dependent mRNA catabolic process (3)
Aspect: biological process
Evidence codes: IBA biological aspect of ancestor; IDA direct assay; IEA electronic annotation; ISS sequence or structural similarity

Genes annotated directly (4):
- alkbh5 (alkB homolog 5, RNA demethylase): involved in, ISS; IBA
- tut4 (terminal uridylyl transferase 4): involved in, IEA
- tut7 (terminal uridylyl transferase 7): involved in, IEA
- ythdf2 (YTH N6-methyladenosine RNA binding protein F2): involved in, IDA PMID:28192787; IBA; IEA

Genes annotated directly: involved in, ISS (5):
fxr1, mettl14, mettl16, mettl3, rbm24a

Further genes annotated to more specific terms (35):
ago2 ago3b cnot1 cnot2 cnot3a cnot4a cnot6l cnot7 cnot9 dcp1a dcps dicer1 dis3l2 mov10b.1 mov10b.2 nocta noctb pabpn1l pan2 pan3 parn patl1 patl2 pde12 plekhn1
rc3h1b samd4a sb:cb81 tut1 zc3h12aa zc3h12ab zfp36l1a zfp36l2 zgc:114130 zgc:162730
